# down EGF PTP1B KO vs wt MEF (Mouse) [18515860]

Organism: Mus musculus
Source: Enrichr library SILAC Phosphoproteomics
Set type: proteins whose phosphorylation changes after a perturbation
Resource: http://amp.pharm.mssm.edu/lib/keacommandline.jsp

Genes (23):
- Zdhhc8 (zinc finger, DHHC domain containing 8)
- Ephb4 (Eph receptor B4)
- Ptk2 (PTK2 protein tyrosine kinase 2)
- Bcar1 (breast cancer anti-estrogen resistance 1)
- Tns1 (tensin 1)
- Axl (AXL receptor tyrosine kinase)
- Gab1 (growth factor receptor bound protein 2-associated protein 1)
- Kirrel1 (kirre like nephrin family adhesion molecule 1)
- Slc38a2 (solute carrier family 38, member 2)
- Ifitm3 (interferon induced transmembrane protein 3)
- Pxn (paxillin)
- Ptk2b (PTK2 protein tyrosine kinase 2 beta)
- Tns2 (tensin 2)
- Shb (src homology 2 domain-containing transforming protein B)
- Pdgfa (platelet derived growth factor, alpha)
- Epha2 (Eph receptor A2)
- Mapk3 (mitogen-activated protein kinase 3)
- Ptpn11 (protein tyrosine phosphatase, non-receptor type 11)
- Cdk2 (cyclin dependent kinase 2)
- Git1 (GIT ArfGAP 1)
- Epn2 (epsin 2)
- Ephb2 (Eph receptor B2)
- Mapk1 (mitogen-activated protein kinase 1)

Study: PMID:18515860
